GO term: renal water transport
Species: Xenopus tropicalis
Database: Gene Ontology annotations
Description: The directed movement of water (H2O) by the renal system.
Identifier: GO:0003097
Parent terms: is a renal system process; is a water transport; part of renal water homeostasis
Child terms with annotated genes: renal water absorption (1)
Aspect: biological process
Evidence codes: IBA biological aspect of ancestor

Genes annotated directly (1):
- aqp1 (aquaporin 1 (Colton blood group)): involved in, IBA

Further genes annotated to more specific terms (1):
- has2 (hyaluronan synthase 2)
